microRNA set: G protein-coupled neurotransmitter receptor activity involved in regulation of presynaptic membrane potential (GO:0150047)
Species: Mus musculus
Database: miEAA, GO Annotations indirect mature

microRNAs (2):
- mmu-miR-425-5p
- mmu-miR-7b-5p
